TAL1 20566737 ChIP-Seq PRIMARY FETAL LIVER ERYTHROID Mouse
Mus musculus, Enrichr library ChEA 2022

Study: PMID:20566737
Set type: target genes near binding peaks of a transcription factor in ChIP experiments
Resource: https://maayanlab.cloud/chea3/

Genes (1492):
Aacs, Abca1, Abcb10, Abcb4, Abcb6, Abcb9, Abcc1, Abcc4, Abcg1, Abcg2, Abcg4, Abi1, Abi3, Abtb1, Acaa2, Acer3, Ccr9, Acp5, Acss1, Acss2, Actb, Actg1, Actl6a, Acvr1b, Acvrl1,
Adamtsl1, Adamtsl5, Adck2, Adcy7, Add2, Add3, Adk, Adm, Adora3, Adpgk, Adra2a, Adrb2, Aff3, Afg2a, Afg3l2, Aftph, Agfg1, Agpat4, Agrn, Ahctf1, Ahdc1, Ahi1, Ahnak, Aicda, Ak5,
Akap6, Akt1, Akt2, Aktip, Alad, Alas2, Aldh18a1, Aldh4a1, Alg2, Alkbh4, Alkbh8, Alox5ap, Alpl, Ampd3, Angel1, Angpt1, Ankhd1, Ankra2, Ankrd11, Ankrd13a, Ankrd26, Ankrd27, Ankrd40, Ankrd6, Ano6,
Anp32a, Anxa11, Ap1m1, Ap1m2, Ap1s3, Ap2a2, Apoa1, Aqp1, Aqp11, Aqp3, Aqp4, Aqp8, Aqp9, Arf5, Arfgap3, Por, Arhgap15, Arhgap21, Arhgap25, Arhgap6, Arhgef10l, Arhgef12, Arid1b, Arl3, Arl4a,
Arl6ip1, Armc2, Arrb1, Arrdc2, Arrdc3, Arsg, Arvcf, As3mt, Asah1, Asah2, Asap1, Asb1, Asb17, Asb6, Asf1a, Asns, Asprv1, Atg4d, Atg7, Atmin, Atp13a2, Atp1a1, Atp1a2, Atp1b1, Atp2a3,
Atp2b1, Atp2b4, Atp6v0a1, Atp8b3, Atxn1, Atxn2l, Atxn7l1, Azin1, B4galnt1, B4galnt4, B4galt1, B4galt5, B9d2, Baat, Bach1, Bahd1, Baiap2l2, Banp, Baz2a, Bbc3, Bcas3, Bcl11a, Bcl2l11, Bcl2l13, Bclaf1,
Bcor, Bdh1, Bin3, Birc3, Birc5, Blvra, Blvrb, Bmp2, Bmp2k, Bmp4, Bmpr1a, Bnip3l, Bola3, Brd2, Brd7, Brpf3, Bsg, Btaf1, Btg1, Btg2, Bzw1, C1galt1, C1qtnf9, Cab39, Cabyr,
Cacna2d2, Calhm2, Calm1, Camk1g, Camk2b, Camta1, Cand1, Capn3, Capn5, Capzb, Carhsp1, Cartpt, Casp12, Cat, Cbfa2t3, Cbx6, Cbx7, Ccdc12, Ccdc80, Ccdc88c, Ccl22, Ccnd3, Ccne1, Ccnj, Ccnl1,
Ccnt2, Ccr1, Ccr5, Cd226, Cd34, Cd44, Cd47, Cd9, Cdc42ep2, Cdc42ep3, Cdc42ep4, Cdc6, Cdcp1, Cdk5rap3, Cdkl1, Cds2, Cdt1, Cecr2, Cep164, Cep55, Cep68, Cep70, Cercam, Cgn, Chchd3,
Chd3, Chn1, Chrm1, Chrne, Chst1, Chst11, Chst14, Chsy1, Cimap1b, Cirbp, Cisd2, Cish, Cited2, Cited4, Cldn10, Cldn15, Cldn3, Clec4e, Clic4, Clip3, Clpb, Clta, Cltc, Cmas, Cmpk2,
Cnih3, Cnnm2, Cnot2, Cnr1, Cog1, Col18a1, Col19a1, Col4a3, Colq, Commd7, Comtd1, Cops7b, Coq2, Coro6, Cox4i2, Coxfa4, Cpne7, Cpox, Cpt1a, Cradd, Creb3l1, Creg1, Creg2, Crem, Crip2,
Crlf3, Crtam, Crtc3, Cry2, Cryba4, Csf2rb, Csk, Ctbp1, Ctdp1, Ctrb1, Ctsb, Ctsf, Cttn, Cttnbp2, Cul4a, Cul5, Cux1, Cx3cl1, Cxcr5, Cyp26b1, Cyth3, Daam1, Dab2ip, Dapk1, Dapk2,
Dapp1, Dclk2, Dctn6, Ddah2, Ddc, Ddhd1, Ddit3, Ddit4, Ddx19a, Ddx23, Ddx41, Ddx5, Ddx50, Cr2, Dennd1a, Depdc1b, Derl1, Dgkz, Dhrs3, Dhrs4, Dhx8, Disc1, Dlg1, Dlgap4, Dmrta1,
Dmtn, Dnaja4, Dnajb1, Dnajb12, Dnajb2, Dnajb4, Dnajb8, Dnajb9, Dnajc11, Dnm2, Dock2, Drc8, Dscam, Dsn1, Dusp1, Dusp4, Dusp5, Dusp8, Dync1h1, E2f4, Eaf1, Eapp, Echdc3, Edar, Eef1a1,
Eef1e1, Efcab3, Efnb2, Egfl8, Egln1, Egln3, Egr1, Ehd1, Ehhadh, Ehmt1, Eif1, Eif3h, Eif4a3, Eif4g1, Eif4g2, Eif4g3, Eif5, Eif5a, Elac2, Elmo1, Elof1, Emilin2, Enc1, Entpd4, Nbl1,
Epha8, Epm2a, Eral1, Erg, Ergic3, Ermap, Ern1, Erp27, Erf, Ext1, Extl3, Ezh1, F2, F2r, F2rl2, Fa2h, Fads3, Fahd1, Fam110a, Fam110c, Fam13b, Fam162a, Fam20b, Fam3c, Fam53a,
Fam53b, Fars2, Fat1, Fbxl22, Fbxo11, Fbxo2, Fbxo3, Fbxo48, Fbxw5, Fbxw7, Fdft1, Fech, Fem1a, Fem1c, Fen1, Fermt3, Fez2, Fgd3, Fgd6, Fgf2, Fhdc1, Fhit, Fhl1, Fig4, Fignl1,
Fli1, Flt1, Fos, Fosb, Foxb2, Foxo3, Frat1, Frs2, Fryl, Fth1, Fuca2, Furin, Fus, G3bp1, Gabbr2, Gadd45a, Gadd45g, Galnt10, Galnt2, Galnt6, Galr1, Gan, Gapdh, Gata1, Gata2,
Gatad2a, Gclc, Gclm, Gcnt1, Gdf1, Gem, Gfap, Gfi1b, Gfpt1, Gga2, Ggta1, Ghrhr, Gins2, Gipc1, Glipr2, Glis1, Glrx, Glrx5, Gmpr, Gna12, Gnai2, Gnas, Gnat2, Gng2, Golph3,
Gp5, Gpbp1, Gpc4, Gpc5, Gpr139, Gpr146, Gpr153, Gpr155, Gpr157, Gpr37l1, Gpr6, Gpr68, Gpsm1, Gpsm2, Gramd1c, Gramd4, Grap2, Grb10, Grb2, Grik3, Grina, Grk6, Grtp1, Gse1, Gsk3a,
Gstm5, Gtf2a1, Gtf2f1, Gtf3c4, Gtf3c5, Gtf3c6, Gtpbp1, Gtpbp2, Gtpbp4, Gypa, Gypc, Gys1, Haao, Hadh, Hagh, Hand1, Hand2, Hbp1, Hbs1l, Hcn2, Hdac11, Hddc3, Hebp1, Hectd1, Hecw1,
Hemgn, Herpud2, Hes1, Hgfac, Hgs, Hic2, Hipk2, Hivep1, Hk1, Hlx, Hmbs, Hmcn1, Hmga2, Hmgb1, Hnf4g, Hnrnpa2b1, Hnrnpab, Hnrnpf, Hnrnph1, Homer1, Homer3, Hopx, Hp1bp3, Hpd, Hs1bp3,
Hs3st3a1, Hsbp1, Hsp90aa1, Hsp90b1, Hspa12b, Hspa4, Hspa5, Hspb1, Htr2a, Htr6, Hyal2, Hyou1, Icam2, Idh2, Idi2, Ier2, Ier5, Ier5l, Iffo1, Ifit1, Ifnar2, Ifng, Ifngr2, Ifrd1, Ifrd2,
Ift57, Igf1r, Igsf3, Ikzf1, Ikzf2, Il10ra, Il17b, Il1r2, Il1rap, Il1rl2, Il6, Il9r, Ilk, Impdh2, Incenp, Ing1, Ino80c, Inpp5b, Inpp5d, Inpp5f, Insig1, Insm1, Ints6, Ip6k3, Ipo11,
Ipo5, Iqgap2, Iqsec1, Irs2, Irx2, Isg20, Islr2, Itga2b, Itga4, Itgal, Itgb2, Itgb7, Itm2b, Itpr2, Itsn1, Ivns1abp, Jak1, Jarid2, Jph2, Jsrp1, Jun, Kank1, Kat2a, Kat2b, Katnal1,
Kazald1, Kcnab3, Kcnb1, Kcne1, Kcng3, Kcnn3, Kcnn4, Kctd10, Kctd3, Kctd7, Kdg4, Kdr, Kel, Kif20b, Kif2a, Kif5b, Kit, Klf1, Klf10, Klf11, Klf12, Klf13, Klf16, Klf5, Klf6,
Klf7, Klf9, Klhdc2, Klhl22, Klhl25, Klhl7, Kpna1, Kpnb1, Kras, Ksr1, Lama5, Lamp1, Laptm4a, Larp4, Lat, Lcor, Lcp2, Ldb1, Ldhd, Ldlr, Ldlrap1, Leo1, Leprot, Lgals3bp, Lgmn,
Lif, Limd2, Lin54, Lipc, Lmbr1, Lmna, Lmtk2, Lpcat1, Lpin2, Lpl, Lrig1, Lrp11, Lrrc20, Lrrc25, Lrrc8b, Lrrc8c, Lss, Ltbp1, Ly86, Lyl1, Lypd4, Lyst, Lyve1, Lztfl1, Lzts1,
Macf1, Macrod1, Maea, Bap1, Manbal, Map2k2, Map2k3, Map3k3, Map3k6, Mapk14, Mapk6, Mapkapk2, Mapkapk3, Mapre1, Mapre3, Mapt, Mark2, Mat2a, Max, Mbd2, Mbnl1, Mboat2, Mc1r, Mc3r, Mcl1,
Mcm4, Mdc1, Me2, Med13l, Med6, Mef2c, Megf10, Megf11, Mff, Mgll, Mgst2, Mgst3, Mical3, Mid1, Minpp1, Mknk1, Mknk2, Mlec, Mn1, Mnt, Mon1b, Morc3, Morn1, Mpp2, Mpst,
Mrc2, Mrpl1, Mrpl11, Mrpl34, Mrpl37, Mrpl52, Mrpl9, Mrto4, Msh6, Msi2, Msmb, Mst1, Mta2, Mta3, Mtap, Mtf1, Mthfr, Mtmr12, Mtss1, Muc13, Mxd4, Mxi1, Mybbp1a, Myl9, Myo10,
Myo18a, Myo3a, Myo3b, Myo5c, N4bp2, N4bp2l1, Nacc2, Nags, Nanp, Napepld, Narf, Nat10, Nav2, Ncapd3, Nck1, Nck2, Ncor1, Ndel1, Ndfip1, Ndst2, Ndufa13, Ndufs5, Necap2, Nedd4, Nedd4l,
Nek2, Nek5, Nek6, Nrf1, Nfe2l2, Nfia, Nfx1, Nfya, Nfyc, Ninj1, Ninj2, Nisch, Nkx6-2, Nmnat3, Nnmt, Nnt, Nodal, Myc, Nol6, Nop14, Nos1ap, Notch2, Notch3, Noxa1, Npepps,
Nphp4, Nptn, Npvf, Nr1d2, Nrip1, Nrip3, Nrn1, Nrp2, Nrxn3, Nsl1, Nsmce1, Nt5c2, Nt5dc3, Ntn4, Nubp2, Nucleolin, Nudt2, Nup153, Nup160, Nvl, Nxph1, Nyx, Oat, Odc1, Ogfrl1,
Olfm1, Olfm2, Opa3, Opn4, Optc, Orai1, Orai3, Orm2, Ormdl3, Otop3, Otud5, Otx1, P2rx7, P2ry14, P2ry2, P4ha1, P4ha2, P4hb, Pacs1, Padi1, Paip2b, Pank1, Pank4, Papola, Paqr6,
Paqr9, Parp16, Parvb, Pax2, Pax8, Paxip1, Pbx1, Pcbp3, Pccb, Pck1, Pcsk9, Pcyt1b, Pdcd4, Pde4a, Pdgfb, Pdha2, Pdia2, Pdia3, Pdik1l, Pdk1, Pdzk1, Pepf, Pex5, Pf4, Pfkp,
Pfn3, Pgls, Pgm2l1, Phc2, Phf2, Phlda1, Phrf1, Phyhip, Pigl, Pigv, Pik3cb, Pik3cd, Pik3r1, Pim1, Pip4k2a, Pip4k2c, Pip5k1b, Pisd, Pitpnc1, Pitpnm2, Pitrm1, Pkd1l2, Pkd2l1, Pkd2l2, Pkhd1l1,
Pklr, Pla2g10, Pla2g6, Plcb2, Plcg2, Plcl2, Plekha6, Plekhg3, Plekhh2, Plekho2, Plscr3, Plvap, Plxnc1, Pnma1, Pnpla1, Pnpla6, Pnpo, Pnrc1, Pofut2, Pola2, Pold2, Polg2, Polr2a, Polr3h, Pou2f1,
Ppa1, Ppa2, Ppan, Ppcdc, Ppef2, Ppfia1, Ppia, Ppid, Ppif, Ppm1a, Ppm1d, Ppm1e, Ppp1r13b, Ppp1r15b, Ppp1r9b, Ppp2cb, Ppp2r1a, Ppp2r5a, Ppp6c, Prcp, Prdm1, Prdm14, Prdx6, Prep, Prim2,
Prkaa1, Prkab1, Prkaca, Prkar2b, Prkca, Prkce, Prkcq, Prom2, Prpf18, Prpf4b, Psen1, Psmc3, Psmd5, Psmd9, Psme3, Psmg1, Pstpip2, Ptbp1, Ptdss2, Ptger3, Ptger4, Ptgs1, Ptk2b, Ptma, Ptp4a3,
Ptpn14, Ptpn2, Ptpre, Ptprj, Ptpru, Pus1, Qpctl, Qrsl1, R3hdm1, Rab11a, Rab18, Rab22a, Rab27b, Rab35, Rab3il1, Rab4a, Rabgef1, Rabggta, Rac2, Rad23a, Ralgds, Raly, Ranbp2, Ranbp3, Rap1b,
Rapgef1, Rapgef2, Rasa2, Rb1cc1, Rbm38, Rbm45, Rcc2, Rcsd1, Rcvrn, Rdm1, Rec8, Reep3, Reep6, Reg4, Reln, Relt, Reps2, Rere, Rfc2, Rffl, Rftn1, Rfwd3, Rfx2, Rgs10, Rgs12,
Rgs6, Rhag, Rhbdf2, Rhd, Rheb, Rhof, Rhoh, Rin3, Ripk4, Rlbp1, Rnase1, Rnase6, Rnasel, Rnf114, Rnf139, Zfp36, Rnf145, Rnf180, Rnf181, Rnf19a, Rnf216, Rnf220, Rnf44, Rogdi, Rom1,
Ropn1l, Rp9, Rpia, Rpl10a, Rpl12, Rpl3, Rpl31, Rpl32, Rpn1, Rpn2, Rprd1b, Rps19, Rps23, Rps5, Rps6ka5, Rps7, Rraga, Rreb1, Rrp1, Rspo4, Rsu1, Rtn4r, Rtn4rl1, Runx1, Rwdd3,
Rxra, Rxrg, Sack1d, Sack1g, Samd4b, Samd7, Samsn1, Sash3, Saxo6, Sds, Sbf1, Sbno2, Scamp1, Scarb1, Scarf2, Scel, Scgb1a1, Schip1, Scoc, Scrt1, Sdccag8, Sec14l1, Sec14l3, Sec23ip, Secisbp2,
Selenbp1, Sema4b, Sema4d, Sema4f, Sla, Serbp1, Serpinb11, Sertad1, Sertad2, Sesn1, Sesn2, Setd5, Wbp4, Sf3a1, Sf3b5, Sfi1, Sfpq, Sgcg, Sgms1, Sgsm3, Sh3bgrl3, Sh3bp5l, Shank3, Sharpin, Shq1,
Sik2, Sipa1, Sipa1l1, Siva1, Sla2, Slamf7, Slc12a2, Slc12a3, Slc12a4, Slc13a4, Slc14a1, Slc15a1, Slc16a10, Slc16a13, Slc16a14, Slc1a3, Slc22a23, Slc22a6, Slc23a3, Slc24a1, Gda, Slc25a18, Slc27a3, Slc2a1, Slc2a3,
Slc30a10, Slc34a3, Slc35e3, Slc38a10, Slc38a5, Slc38a8, Slc39a8, Slc40a1, Slc43a3, Slc44a5, Slc45a3, Slc45a4, Slc46a2, Slc48a1, Slc4a1, Slc6a9, Slc7a11, Slc7a5, Slc9a1, Slfn5, Smad3, Smad7, Smap1, Smap2, Smarcc1,
Smc2, Smc3, Smndc1, Smox, Smpd1, Smyd2, Snrk, Sntg1, Snx14, Snx15, Snx22, Snx31, Snx32, Socs1, Sod1, Sod2, Sox6, Spaca3, Spag1, Spatc1, Sphk1, Spire1, Spn, Spock1, Sppl3,
Spred2, Spry1, Spty2d1, Spz1, Add1, Srebf2, Srm, Srpk2, Srrm1, Ssbp3, Ssr1, St3gal1, St3gal4, St3gal5, St3gal6, St6galnac3, St6galnac5, Stag1, Stag3, Stard10, Stard3nl, Stc2, Steap3, Stk24, Stk25,
Stk38l, Stk39, Stmn1, Stradb, Strn3, Supt3, Supt4a, Susd2, Susd3, Syk, Syngr1, Syngr2, Synj2, Syt13, Tac1, Tac4, Tacc1, Tacc2, Tacc3, Tagln2, Taldo1, Taok3, Tap2, Tapt1, Tarbp2,
Tatdn2, Tbc1d10a, Tbc1d15, Tbc1d24, Tbc1d2b, Tbc1d7, Tbc1d9, Tbcc, Tbcel, Tbl3, Tbx19, Tbxas1, Tcf25, Tcp11l2, Tes, Tet2, Tfdp2, Tfrc, Tgfa, Tgfb1, Tgfbr2, Tgfbr3, Tgif1, Thrap3, Thsd4,
Tifa, Tigd3, Tk1, Tlcd2, Tm2d1, Tm7sf3, Tmc6, Tmcc2, Tmcc3, Tmed1, Tmem107, Tmem120b, Tmem14c, Tmem154, Tmem161b, Tmem164, Tmem167b, Tmem179b, Tmem186, Tmem204, Tmem205, Tmem40, Tmem53, Tmod1, Tmod3,
Tmpo, Tnfaip2, Tnfaip8, Tnfsfm13, Tnn, Tnni3, Tnp1, Tnrc6b, Tns3, Tob1, Tom1, Tom1l1, Tomm20, Tomm7, Top3a, Top3b, Tox2, Tpm1, Tpp2, Tprkb, Traf4, Traf5, Trak2, Treml2, Treml4,
Trh, Trib2, Trib3, Trim2, Trim25, Trim44, Trim55, Trim56, Trim58, Trim7, Trim8, Trio, Trpv2, Trrap, Tsc2, Tsc22d1, Tsc22d3, Tspan15, Tspan32, Ttc39a, Ttll12, Ttyh3, Tubb2a, Tubb3, Tubd1,
Tubgcp2, Tuft1, Tulp4, Tusc3, Twf2, Txn2, Txndc11, Txndc2, Txnip, Txnl1, Txnl4a, Txnrd1, U2af2, Ubac1, Ubash3a, Ubash3b, Ubb, Ubc, Ube2d3, Ube2f, Ube2g2, Ube2h, Ube2l6, Ube2v1, Ube3a,
Ublcp1, Ubox5, Ubp1, Ubxn11, Uck2, Uckl1, Ugcg, Ugt1a1, Uhrf2, Umps, Unc119, Unc13d, Unc50, Unk, Unkl, Upp1, Urod, Uros, Use1, Usp10, Usp12, Usp14, Usp15, Usp20, Usp32,
Usp45, Usp9x, Utp3, Utp6, Utrn, Vamp2, Vat1, Vcan, Vdac2, Vegfa, Veph1, Vil1, Vps13c, Vps13d, Vps18, Vps37b, Blm, Vps8, Vrk1, Vsx2, Vwa5b2, Wasf2, Wasl, Wbp2, Wdr26,
Wdr27, Wdr4, Wdr76, Wipi1, Wnt3, Wwox, Xkr8, Xpnpep1, Ylpm1, Yrdc, Ywhah, Zbtb1, Zbtb12, Zbtb16, Zbtb7a, Zbtb7b, Zbtb9, Zc3h10, Zc3h3, Zc3h4, Zc3hav1, Zcchc17, Zcchc7, Zdhhc14, Zdhhc18,
Zdhhc19, Zeb2, Zer1, Zfand2a, Zfand5, Zfand6, Zfhx3, Zfp1, Zfp36l1, Zfp36l2, Zfpm1, Zfyve1, Zkscan3, Zmat2, Zmiz1, Znfx1, Zswim6
